GO term: carboxylic ester hydrolase activity
Species: Canis lupus familiaris
Database: Gene Ontology annotations
Description: Catalysis of the hydrolysis of a carboxylic ester bond.
Identifier: GO:0052689
Parent terms: is a hydrolase activity, acting on ester bonds
Child terms with annotated genes: aminoacyl-tRNA deacylase activity (14); 1-alkyl-2-acetylglycerophosphocholine esterase activity (4); peptidyl-tRNA hydrolase activity (5); arylesterase activity (5); cholinesterase activity (2); gluconolactonase activity (1); A2-type glycerophospholipase activity (30); sterol ester esterase activity (2); triacylglycerol lipase activity (20); 6-phosphogluconolactonase activity (2); short-chain carboxylesterase activity (6); lactonohydrolase activity (3); monoacylglycerol lipase activity (16); acetylalkylglycerol acetylhydrolase activity (1); alpha-amino-acid esterase activity (1); phosphatidylinositol deacylase activity (1); retinyl-palmitate esterase activity (5); acyloxyacyl hydrolase activity (1); protein methylesterase activity (1); all-trans-retinyl-ester hydrolase, 11-cis retinol forming activity (1); O-acetyl-ADP-ribose deacetylase activity (1); diphthine methylesterase activity (1); heparan sulfate N-deacetylase activity (2); mycophenolic acid acyl-glucuronide esterase activity (1); carboxylesterase activity (7); FAHFA hydrolase activity (1); A1-type glycerophospholipase activity (29); palmitoleyl hydrolase activity (1)
Aspect: molecular function
Evidence codes: IBA biological aspect of ancestor; IEA electronic annotation

Genes annotated directly (1):
- ABHD5 (abhydrolase domain containing 5, lysophosphatidic acid acyltransferase): enables, IBA; IEA

Genes annotated directly: enables, IEA (26):
AADAC AADACL2 AADACL3 ABHD11 ABHD4 ABHD8 ACHE BCHE LIPC LIPG LIPH LIPI LPL LYPLA2 LYPLAL1 NCEH1 PAFAH1B2 PAFAH1B3 PLA1A PLA2G4A PLA2G4B PLA2G4D PLA2G4E PLA2G4F PNLIPRP1
PNLIPRP3

Further genes annotated to more specific terms (102):
SIAE, BPHL, NDST3, TNFAIP6, AARS2, PLAAT4, MEST, LDAH, LOC119865107, A0A8I3NHI9, PLA2G7, OVCA2, VARS2, PLA2G6, PROCA1, DTD1, DAGLA, PLA2G3, PRDX6, ABHD16B, LIPJ, ETF1, PLA2G1B, PLA2G15, PLAAT3,
PGLS, PLAAT5, FAAH, ABHD12, IARS2, RPE65, PTRH1, ADTRP, LIPF, CES2, PNPLA2, PLA2G2F, NDST2, LIPM, PPME1, PNPLA5, CES5A, LIPK, PNPLA1, GTF3C5, DAGLB, NOTUM, LIPE, PLA2G5, ABHD1,
H6PD, OARD1, RGN, PAFAH2, PLA2G2E, PON3, PLA2G2D, LIPA, ABHD10, LOC480510, AOAH, PLAAT1, PNPLA7, PON2, PNPLA3, MRPL58, ABHD6, DPH7, PLB1, MGLL, LARS1, DDHD2, ABHD15, PTRH2, PNPLA8,
PLA2G2C, PTRHD1, TARS2, PNPLA4, PLA2G12B, ABHD16A, IARS1, PGAP1, AARS1, DTD2, PNPLA6, VARS1, ABHD2, APMAP, CA1, GDPD1, PLA2G10, ABHD12B, ABHD3, PLA2G12A, ENPP2, LARS2, GDPD3, A0A8I3NF46, PON1,
LIPN, A0A8I3N3D5
